Organism: Homo sapiens
Source: Harmonizome dataset HMDB Metabolites of Enzymes
Set type: metabolite
Association: protein-metabolite associations by manual literature curation
Measurement: association by literature curation

Genes (34):
- PNPLA4 (patatin like domain 4, phospholipase and triacylglycerol lipase)
- PNPLA3 (patatin like domain 3, 1-acylglycerol-3-phosphate O-acyltransferase)
- CETP (cholesteryl ester transfer protein)
- MOGAT1 (monoacylglycerol O-acyltransferase 1)
- PLB1 (phospholipase B1)
- DGAT1 (diacylglycerol O-acyltransferase 1)
- MTTP (microsomal triglyceride transfer protein)
- DGAT2 (diacylglycerol O-acyltransferase 2)
- APOA4 (apolipoprotein A4)
- LIPG (lipase G, endothelial type)
- PNLIP (pancreatic lipase)
- LIPA (lipase A, lysosomal acid type)
- CPT1A (carnitine palmitoyltransferase 1A)
- MOGAT2 (monoacylglycerol O-acyltransferase 2)
- APOA5 (apolipoprotein A5)
- APOA1 (apolipoprotein A1)
- LIPE (lipase E, hormone sensitive type)
- APOE (apolipoprotein E)
- PNLIPRP2 (pancreatic lipase related protein 2 (gene/pseudogene))
- CPT1B (carnitine palmitoyltransferase 1B)
- PNLIPRP1 (pancreatic lipase related protein 1)
- LIPF (lipase F, gastric type)
- LPL (lipoprotein lipase)
- SLC27A1 (solute carrier family 27 member 1)
- APOC3 (apolipoprotein C3)
- MOGAT3 (monoacylglycerol O-acyltransferase 3)
- CD36 (CD36 molecule (CD36 blood group))
- MGLL (monoglyceride lipase)
- APOB (apolipoprotein B)
- P4HB (prolyl 4-hydroxylase subunit beta)
- LIPC (lipase C, hepatic type)
- CEL (carboxyl ester lipase)
- CPT2 (carnitine palmitoyltransferase 2)
- CES1 (carboxylesterase 1)

Gene set: TG(15:0/20:4(8Z,11Z,14Z,17Z)/18:1(11Z))
Link: http://www.hmdb.ca/metabolites/HMDB43693
